Organism: Homo sapiens
Source: Harmonizome dataset HPO Gene-Disease Associations
Set type: phenotype
Association: gene-phenotype associations by mapping disease genes to disease phenotypes
Measurement: association by data aggregation

Genes (103):
AMER1, ARID1A, ARID1B, ARVCF, B3GALNT2, B3GLCT, BAZ1B, BMPER, BRAF, BRCA2, BRIP1, CCBE1, CHRNG, CLIP2, COMT, CREBBP, CUL7, DACT1, DLL3, ELN, ERCC4, FANCA, FANCB, FANCC, FANCD2,
FANCE, FANCF, FANCG, FANCI, FANCL, FANCM, FKRP, FKTN, FLNA, FLNB, FRAS1, FREM2, FUZ, GDF3, GDF6, GMPPB, GP1BB, GRIP1, GTF2I, GTF2IRD1, H19, HES7, HIRA, HOXD13, IGF2,
IKBKG, INPP5E, IRF6, KCNQ1OT1, LARGE1, LFNG, LIG4, LIMK1, LMX1B, MASP1, MEOX1, MESP2, MYH3, NF1, NSDHL, NSUN2, OFD1, PALB2, PAX3, PHGDH, POMGNT1, POMT1, POMT2, PORCN, PSAT1,
PTCH1, PTCH2, PTPN11, RAB23, RAD51C, RAF1, RBM8A, RECQL4, RFC2, SALL4, SC5D, SLC25A19, SLX4, SMARCA4, SMARCB1, SMARCE1, SOX11, SUFU, TBL2, TBX1, TBX6, TMEM216, TNXB, UFD1, VANGL1,
VANGL2, WNT7A, ZSWIM6

Gene list: spina bifida
Link: http://compbio.charite.de/hpoweb/showterm?id=HP:0002414
